# RO4603632-000

Organism: Homo sapiens
Source: Probes & Drugs

Targets (5):
- CSNK2A1 (casein kinase 2 alpha 1): inhibitor; biochemical pActivity 6.55
- CSNK2A2 (casein kinase 2 alpha 2): inhibitor; biochemical pActivity 6.56
- CSNK2A3 (casein kinase 2 alpha 3): inhibitor; biochemical pActivity 6.55
- PIK3CG (phosphatidylinositol-4,5-bisphosphate 3-kinase catalytic subunit gamma): inhibitor; biochemical pActivity 6.02
- PSMC4 (proteasome 26S subunit, ATPase 4): inhibitor; biochemical pActivity 5.76
